Organism: Mus musculus
Source: Mouse Genome Informatics, Mammalian Phenotype annotations of single-gene genotypes

Genes whose perturbation gives this phenotype (7):
- Begain (brain-enriched guanylate kinase-associated): Begain<tm1.1Tayk>/Begain<tm1.1Tayk> PMID:38086879
- Faah (fatty acid amide hydrolase): Faah<tm1.1Flee>/Faah<tm1.1Flee> PMID:25731744; Faah<tm1.1Flee>/Faah<+> PMID:25731744
- Pten (phosphatase and tensin homolog): Pten<tm1.1Yxy>/Pten<tm1.1Yxy> PMID:28636948
- Shisa7 (shisa family member 7): Shisa7<tm1.2Sasp>/Shisa7<tm1.2Sasp> PMID:29199957
- Skap2 (src family associated phosphoprotein 2): Skap2<Gt(VICTR20)21Lex>/Skap2<Gt(VICTR20)21Lex> PMID:24815314
- Vcp (valosin containing protein): Vcp<tm1.1Hiok>/Vcp<+> PMID:34130995
- Washc4 (WASH complex subunit 4): Washc4<em1Ssod>/Washc4<em1Ssod> PMID:33749590

Phenotype: fast extinction of fear memory
enhanced ability to extinguish aversive memories associated with a traumatic incident
Identifier: MP:0012319
Parent terms: is a abnormal fear-related response
